Gene list: Mouse 258 L6 Car3
Species: Mus musculus
Database: Enrichr library Allen Brain Atlas 10x scRNA 2021
Set type: marker genes of a cell type
Resource: https://portal.brain-map.org/

Up-regulated or higher (54):
1500009L16Rik, Aopep, Arhgef17, B3gat2, Bok, Chst2, Col11a1, Col24a1, Cspp1, Ctdspl, Cux1, Fmnl1, Frmd6, Gm15810, Gm16599, Gm17231, Gnb4, Inpp5a, Ivns1abp, Kcna1, Kcnj9, Kcnv1, Lrrfip2, Macir, Man2a1,
Mettl9, Mrpl48, Nfic, Ntng2, Pakap, Pdp1, Phlda3, Pip4k2c, Pole4, Ppp1r1a, Ptpru, Rcn2, Rgs20, Rtn4r, Runx2, Sema4f, Sh3d19, Sh3gl3, Slitrk1, Sstr2, Stk32c, Tmem14a, Tmem41a, Tmtc1, Trpc3,
Tspan17, Ttl, Vps33a, Zfand6

Down-regulated or lower (28):
A830018L16Rik, Ahi1, Cadm1, Chl1, Cntn5, Dpp6, Dscaml1, Dzank1, Edil3, Elmod1, Enah, Farp1, Gabrb1, Grip1, Hnrnpa1, Kcnj3, Lgi1, Lrrtm4, Maf, Nos1ap, Ntm, Pgrmc1, Pnma8b, Prkn, Robo1,
Slc24a2, Tenm1, Zcchc18
